ETS2
Homo sapiens, Enrichr library Transcription Factor PPIs

Set type: proteins that physically interact with the named protein or belong to its complex

Genes (34):
TP53, XPO1, FOS, CLPB, SMARCE1, TWIST1, CREBBP, CDK2, CDK10, PROA, MAP3K1, NCOR1, GATA3, MAPK1, STAT5B, SRC, SMARCA4, SMARCB1, SUMO2, ERG, UBC, SPI1, EP300, ZMYND11, NCOA3,
ETS1, POU5F1, SRA1, CAMK2A, NR3C1, JUN, ZFYVE9, MAPK9, MAPK3
